cobalt ion transmembrane transporter activity
Bos taurus, Gene Ontology annotations

Enables the transfer of cobalt (Co2+) ions from one side of a membrane to the other.

Identifier: GO:0015087
Parent terms: is a transition metal ion transmembrane transporter activity
Aspect: molecular function
Evidence codes: IBA biological aspect of ancestor

Genes annotated directly (2):
- LOC112441543 (natural resistance-associated macrophage protein 2-like): enables, IBA
- SLC11A2 (solute carrier family 11 member 2): enables, IBA
